Organism: Mus musculus
Source: ChIP-Atlas target genes
Method: ChIP-seq peaks within 1 kb of the transcription start site, averaged over public experiments; at most 1,000 genes are listed

Genes ranked by mean peak score (1000):
Asmt, Sspn, Bmi1, H2-T7, Ikzf3, 2810459M11Rik, Trank1, H2-Q9, H2-Q7, Foxe3, Trp73, Nkx2-4, Nr5a1, Cdk5r2, Map3k21, Gm13889, Hoxd13, Tbx21, Fam43b, Tcf24, Bmp6, Ca7, Fbll1, Fstl4, Npr1,
Plxna4, Rasd2, Plxnd1, Pou3f1, Tbc1d30, Bhlhe23, Tlcd4, Syt2, Sowaha, D430041D05Rik, Disc1, Bnc1, Ptpru, Mafa, Aldh1a2, Gnal, Smim32, Hoxa13, Nfix, Coch, Gata5, Cdh22, Tlx2, Slc30a3, Foxi3,
Slc6a20a, Foxd2, Cgas, Eya2, Bean1, Tal1, Tox2, Gbx1, Prok2, Pparg, Oasl1, Grm6, Alx3, Ptf1a, Adamtsl3, Htra1, Gsx2, Ptger3, Gpr25, Pitpnm3, Klf14, Foxl1, Sema5b, St8sia6, Syt6,
Cabp7, Lingo1, Nptx1, Sox18, Maf, Foxd1, C1ql2, Crybg1, Slc26a4, Gpr88, Shisa6, Hoxd9, Rrs1, Zar1, Ltk, Sfrp5, Hoxd1, Mroh5, Tfap2e, Gsg1l, Snap91, Fgf8, Emilin3, Gsc2, Lhx2,
Foxc2, Slc35f3, Begain, Kcnk9, Ptprt, Ihh, Nwd2, Wnt5b, Grb10, Ankrd34b, Rhbdl3, Hs6st3, Foxe1, Adrb1, Npas2, Oprd1, Cacna1c, Prss12, Tmem178, Nell1, Shisa9, Sel1l3, Spag6, Cacnb4, Sfi1,
Dchs1, Slc24a4, Jakmip3, Rtn4rl1, Cd83, Lrrc75b, Tafa2, Kcng3, Shisa8, Crhr1, Rassf5, Nbl1, Kcnk12, Ankrd63, Adra1d, Slc35d3, Lypd6b, Htra4, Scn4b, Chrm3, Dlgap2, Fgfr3, Rbfox3, Alkal2, Tmem163,
Shisal1, Rnf228, Pkp1, Grm4, 1110032F04Rik, Trim2, Gm3500, Slc1a2, Avpr1a, Hoxd3, C1ql1, Ngef, Col19a1, Kcna2, Efhd1, Rbm46, Nfia, Rprml, Nptxr, Prkg2, Wnt7a, Cyp1b1, Mfsd2a, Plk5, Cebpa,
Hs3st6, Foxd4, Pcdhac2, Slc4a4, Sgpp2, Homer2, Doc2b, Flt3, Vsx1, Rgs7bp, Dipk1c, Gpr176, Lrrc10b, Bmp1, Paqr9, Kl, Pth1r, Fibcd1, Gm3739, Tmem150c, Alx4, Adgra2, Bmp3, Zfp469, Ndnf,
Zbtb16, Esrrb, Sez6, Vopp1, H2-Q8, H2-Q6, Kcna3, Wnt4, Prr35, Tdrd6, Cnih3, Ildr2, Tbr1, Barx2, Wnt9b, Ntn4, Fgf12, Slc9a2, Lrrc38, Ptch1, Nfatc1, Sypl2, Wnt2b, H2-Q10, Shisa3,
Myrip, Hoxa4, Spon1, Cbfa2t3, Gabbr2, Anks1b, Fam163a, Kcng1, Cxcl12, Cacna1i, Slc60a1, Lmo2, H2-T13, Dlk1, Sgk3, Man1c1, Adamts2, Pkdcc, Kcng2, Astn2, Pdzrn4, Dnaja4, Elfn2, Tafa5, Megf11,
Fgf3, Cpne7, Kbtbd13, Hs3st2, Nos1ap, Lox, Obscn, Ntrk1, Zfp804a, Oxtr, Ret, Galnt3, Kcnj4, Mixl1, Ffar4, Stk32c, Ank1, Syt12, Slc2a13, Trpc3, C2cd4d, Rspo1, Ripply2, Slc6a17, Bhlhe22,
Efcc1, Fhdc1, Tmod1, Ak5, Pak6, Nsg1, Hdgfl3, Atp8b1, Emx1, Tmem74b, Npy, Egr4, Shox2, Dtna, Grin2c, Wnt3a, Atoh8, Igfbpl1, Bhlha9, Irf5, Hand2, Ebf4, Gm2237, Colgalt2, Ndrg4,
Vav3, Slc44a5, Hoxd11, Ntng1, Rgs10, Ascl1, Ier5, Sdk2, Dgki, Garem2, Cdx2, 3110082J24Rik, Ralyl, Prdm6, Tpbgl, Lhx6, Samd14, She, Nrg2, Tmem271rt, Rasgef1a, Trhde, Nell2, Sytl2, Slc7a2,
Plxnc1, Gm3411, Rasgrf1, Esrrg, Reln, Rap1gap2, Slc41a2, Slc8a3, Grem1, Tnxb, Mmp15, Hs3st3a1, D930020B18Rik, Plppr5, Nkd1, Foxq1, Irf2, Prickle1, Gsc, Lpar3, Neurod2, Pcsk5, Enpp1, Fam131b, Wnk2,
Syn2, Tmem121b, Ghsr, Emilin2, Glis1, Zfp385b, Runx3, Kcnk15, Col15a1, Rtn4r, Amer2, Hmx3, Sidt1, Rbm20, Ube2ql1, Sgcz, Vstm4, Slc6a2, Adamts17, Gm266, H2-K1, Gjb2, Clstn2, Scn5a, Htr7,
Gm3667, Fgf2, Pde8a, Slc25a21, Flt1, Msx3, H2-Q2, Vwa2, Peg12, Adcy8, Scube2, Twist1, Snph, Tll1, Caln1, Maml3, Kcnd3, Smad6, Adcy5, Dlx3, Wnt6, Abhd15, Creb5, Tmem132b, Adamts18,
Kcnc4, Lrrfip1, Neurog1, Flnc, Dpysl4, Tacstd2, Slco3a1, Fbn1, Nhsl2, Samd5, Gm3752, Dach1, Olig1, Gcgr, Dlgap4, Chrna4, Kctd12, Aqp5, Dmrta1, Hr, Dock10, Csmd1, Neto1, Gja3, Pappa,
Gabra5, Hspa2, Ttbk1, Adcyap1r1, Plcl1, Emx2, Kcna6, Chrdl2, Rassf10, Sox7, Osbpl6, Hspa1b, Ptpn5, Foxf2, Cxcl14, Fbn2, Col27a1, Camk2b, Ptx3, Sncaip, Ovol1, Epha5, Kdr, Meioc, Adam12,
Insyn1, Cdc50b, Ppm1e, Drd5, Svep1, Mcidas, Gm10710, Tmcc3, Sobp, Nog, Hcn4, Col26a1, Csf1, Dsp, Slc24a3, Kbtbd11, Ikzf1, Gdf10, Clcf1, Celf4, Dlk2, Kcnma1, Dok6, Atp10a, Sez6l,
Necab2, Phf24, Fam174b, Pdzrn3, Or2i1, H2-Q1, Pde3b, Frmd4a, Tbx18, Gxylt2, Fli1, Cpd, Fgf16, Scube1, Dusp26, Pabpc1l2b, Pabpc1l2a, Kcnk2, Brsk2, Nos2, Ror1, Ltbp2, Apba2, Nr2f1, Chst1,
Col12a1, Slc47a2, 6430548M08Rik, Tgfbr3, Mdga2, Hoxb6, Fam171b, Dchs2, Foxp1, Kctd8, Kcnq4, H2-L, H2-D1, Foxb2, Hspa1a, Sox30, Smoc2, Adra2a, Neurog2, Frzb, Tmem200b, Kctd1, Kif26b, Stk39, Inafm2,
Popdc3, Cacnb2, Ddx43, Mnx1, Cxcr4, Trim67, Fat3, Fras1, Pld5, Pde10a, Dpf3, Kcnk13, Ache, Nat8l, Pou4f2, Frrs1l, Cdk14, Rims4, Ankrd33b, Rnf217, Pxdc1, P3h2, Arhgap31, Nrxn1, Gipc3,
Galnt14, Dlx6, Rarres1, Nes, Tmem132d, Chst2, Crhr2, Slc22a3, BC034090, Rnf150, Adamts8, Ephb1, Parp8, Fzd2, Insm2, Runx1t1, Fam89a, Cpne2, Crabp1, Kcnq2, Rflnb, Foxl2, Gcnt4, Olig3, Npr3,
Ephx4, Gpc5, Kcna7, Lrrc7, Ppp1r1b, Mfsd6, Fam181b, Fignl2, Otop1, Zeb2, Lingo2, Hoxc8, Kcnk4, Rgs6, Wt1, Cacna1g, Podxl, Fbxl3, Hspa1l, Cacna1d, Bmper, Ripor2, Igf2, Twist2, B3gat1,
Htr6, Cacna1h, Prrx2, Clmp, Slit3, Ntrk2, Fgf20, Ism1, Htra3, Adra2b, Myo5b, Lmo1, Lhfpl2, Cracdl, Gfra4, Nrg3, Tmem229a, Bmp2, Igdcc3, Slc6a11, Hes5, Iffo2, Fam78a, Atp2b2, Tlx1,
Cables1, Fgf5, Wnt11, Fut4, Igfbp5, Pogk, Tmem132e, Wnt9a, Bicc1, Serpine2, Foxb1, Nefl, Col4a2, Col4a1, Cited4, Cacna2d2, Rbp4, St6gal2, Lhfp, Kcnk6, Cnr1, Hrh1, Tpm1, Hoxd8, Cnnm1,
Klhdc8a, Adgrl3, Jph1, Syndig1, Trabd2b, Fa2h, Lats2, Ryr3, Grid1, Ucn, Vwa5b2, Stac2, Nptx2, Fam78b, Rgs9bp, Dscaml1, Znrf4, Kcnc2, Dact1, Gp1bb, Tmem114, Lrrk1, H60b, Ptprm, Erfl,
Sim1, Cdkn1c, Npnt, Arsb, Npbwr1, Rasef, Grin2b, Ppm1l, Rasl10a, Mapt, Sdc3, Kcnq5, Rasgrf2, Ripk4, Atp1b2, Dock8, Dio3, Glis3, Dtx4, Ap1b1, Parp12, Nalf1, Lhfpl3, Vstm2b, Dmrt1,
Anks6, Clic6, Celsr2, Acan, Specc1, Dusp8, Neurl1b, Slc16a12, Cdkn2c, Sim2, Rgl1, Hoxa10, Sptbn2, Onecut1, Sorcs3, Ascl2, Opcml, Asic2, Ecel1, Dlc1, Arid3c, Cldn23, Trim47, Ppp2r2c, Prr18,
Zbtb7c, Podn, Heg1, Ovol2, Foxo6, Gas6, Rax, Abtb2, Prdm13, Gpr45, Tdrd5, Mesp1, Ajap1, Sgpp1, Hecw2, Fzd9, Ca10, Sh3rf3, Vax1, Nexn, Asic1, Slit1, Nefh, Pde3a, Sertad4,
Slc18a3, Synm, Sowahb, Galnt10, Tspan18, Ppp1r3g, Klrg2, Fam20c, Chsy3, Susd5, Galnt16, Fndc5, Ebf1, Cbln2, Frat1, Ly6h, Slc22a15, Penk, Itpripl2, Coro2a, Cdh11, Camk4, Pygo1, Lad1, Zfhx4,
Slc10a4, Rhobtb1, A930033H14Rik, Sstr1, Pdgfra, Nlgn1, Sp6, Gm13285, P4ha2, Gm10406, Abtb3, Rspo2, Dbndd2, Piezo2, Hs3st4, Sox10, Onecut3, Arhgef26, Slc39a8, Msx2, Card10, Cyp26a1, Efna5, 1700001O22Rik, Gnas,
Mdga1, Kcnk3, Htr5b, Pfdn4, Bmp7, Adamts5, Aatk, Flt4, Prss23, Barhl2, Adgrb2, Grin3a, Syt10, Cygb, Cdc20b, Adamts3, Zic1, Nfatc2, Adora2a, Mlxipl, Misp3, Tnfsf11, Acot5, Lrrc73, Pknox2,
Ppm1h, Lmx1a, Gad2, Slc6a4, Ppp1r3d, Fam217b, Adcy1, Cpeb1, Fjx1, Vash2, Caskin1, Acvr1c, Fmnl1, Vgll2, En2, Grm8, Kcnh1, Sox6, Pthlh, Dscam, Gfra2, C1ql3, Srd5a2, Igsf21, Runx2,
Gdf6, Syt16, Osmr, Tril, Ppp3cc, Marveld3, Oaf, Pou4f3, Syne2, Ocln, Kirrel3, Gm3488, Slc22a23, Rimkla, Zfpm2, Bcan, Fzd3, Glrb, Prdm16, Nppc, Metrnl, Cyp24a1, Jhy, Pax1, Adcy7,
Dlgap1, Dock3, Ptpre, Nkx1-1, Pgcka1, Nkx3-1, Rasgef1c, Ccser1, Pakap, Pax6, Kcnb2, Kif1a, Elfn1, Sack1f, Shroom1, Rgmb, Prr16, Cachd1, Cited1, Raet1e, Tub, Eomes, Kcnf1, Dusp2, Gab2,
Popdc1, Mypop, Rab20, Sema7a, Prrt4, Egr2, Smim43, Pcgf5, Fzd1, Tmem158, Mpped1, Papss2, Cacng4, Ppp1r14c, Cobll1, Grhl2, Raet1a, Efnb2, Grm7, Sp8, Vipr1, Lyzl4, Unc5a, Clec2l, Pax2,
Sphk1, Bmp8b, Grid2, Fgf15, Fam184a, Erbb4, En1, Dux, Lgi2, Mark1, Trim62, H2-T11-ps, Col2a1, Slc30a10, Hoxc13, Nt5e, Sema6d, Unc5c, Pag1, Trpc1, Sntb1, Abcg4, Gpr150, Irx1, Gjd2,
Kcnh3, Ptpro, Igfbp4, Trio, Hmga2, Nrp1, Chst8, Uggt2, Pfkfb3, Cdh4, Pard3b, Cys1, Sptbn4, Tmem135, Nefm, Col13a1, Panx2, Tmem200a, Smad9, Gpc1, Cdh13, Slc27a2, Kcnip1, Cadps2, Faxc,
Cldn5, Zbtb42, C2cd4a, Dab1, Lrp2, T, Fzd4, Ascl5, Ccdc3, B3gat2, Kcnd2, Gm13290, Gm13289, Cdh8, Smo, Slc45a3, Slc24a2, Nkd2, Plbd1, Nr2f2, Gda, Fgf18, Pde8b, Adap2, Fgfr2

Factor: Ezh2 (enhancer of zeste 2 polycomb repressive complex 2 subunit)
